Organism: Homo sapiens
Source: Enrichr library Virus-Host PPI P-HIPSTer 2020
Set type: human proteins that interact, or are predicted to interact, with a virus or viral protein
Resource: http://phipster.org/

Genes (20):
- YWHAQ (tyrosine 3-monooxygenase/tryptophan 5-monooxygenase activation protein theta)
- PKM (pyruvate kinase M1/2)
- GRB2 (growth factor receptor bound protein 2)
- AHCY (adenosylhomocysteinase)
- ESR1 (estrogen receptor 1)
- YWHAZ (tyrosine 3-monooxygenase/tryptophan 5-monooxygenase activation protein zeta)
- STAT1 (signal transducer and activator of transcription 1)
- PAICS (phosphoribosylaminoimidazole carboxylase and phosphoribosylaminoimidazolesuccinocarboxamide synthase)
- VHL (von Hippel-Lindau tumor suppressor)
- YWHAH (tyrosine 3-monooxygenase/tryptophan 5-monooxygenase activation protein eta)
- ATM (ATM serine/threonine kinase)
- YWHAB (tyrosine 3-monooxygenase/tryptophan 5-monooxygenase activation protein beta)
- YWHAE (tyrosine 3-monooxygenase/tryptophan 5-monooxygenase activation protein epsilon)
- SFN (stratifin)
- YWHAG (tyrosine 3-monooxygenase/tryptophan 5-monooxygenase activation protein gamma)
- CTNNB1 (catenin beta 1)
- VCP (valosin containing protein)
- SRC (SRC proto-oncogene, non-receptor tyrosine kinase)
- STAT3 (signal transducer and activator of transcription 3)
- BRCA1 (BRCA1 DNA repair associated)

Gene list: Cercopithecine alphaherpesvirus 2 DNA packaging terminase subunit 1 (gene: UL15)
